Organism: Mus musculus
Source: miEAA, miRPathDB GO Biological process mature

microRNAs (2):
- mmu-miR-142a-5p
- mmu-miR-186-5p

microRNA set: exocrine system development
